# primary ciliary dyskinesia 39

Organism: Homo sapiens
Source: Rat Genome Database disease ontology annotations
Evidence codes: IAGP association of genotype and phenotype; ISS sequence or structural similarity

A primary ciliary dyskinesia characterized by ciliary kinetic defects in some patients, chronic sinopulmonary infections beginning soon after birth and laterality defects in about half of patients that has material basis in homozygous or compound heterozygous mutation in the LRRC56 gene on chromosome 11p15.5.

Genes annotated directly (1):
- LRRC56 (leucine rich repeat containing 56): IAGP from ClinVar; IAGP from OMIM; IAGP from ClinVar PMID:17576681; 3 more

Identifier: DOID:0111854
Synonyms: CILD39; LRRC56-related condition; primary ciliary dyskinesia 39 with or without situs inversus
Parent terms: is a autosomal recessive disease; is a primary ciliary dyskinesia
